microRNA set: PTH2R
Species: Homo sapiens
Database: miEAA, miRTarBase mature

microRNAs (1):
hsa-miR-124-3p
